Factor: HEXIM1 (HEXIM P-TEFb complex subunit 1) (part 1 of 6)
Species: Homo sapiens
Database: GTRD 20.06
Method: at least one ChIP-seq meta-cluster of the factor in the promoter, -1000 to +100 bp from the transcription start site

Bound genes (17067):
ENSG00000279833, LNPK, CFAP57, ANKRD13C, MEIKIN, ENSG00000243766, TUBA3FP, TRBV20OR9-2, ENSG00000237525, AC097724.1, WDR11, STX5-DT, SUCLA2, TRAPPC3, ENSG00000280248, PTPRD, AL022313.2, ENSG00000231566, HIST1H3C, LOC105371062, ENSG00000249599, SLC9A5, POMC, ENSG00000250347, ERICH1,
TUBA3C, MSN, LOC105372705, ENSG00000264300, RFESD, SRGAP2, AP2M1, Z69720.1, NCAPG, RNF214, RUMY1, URGCP, GAD1, ENSG00000232380, DGCR5-1, ZNF57, WASF3, RPL24, TUBB8P7, ENSG00000226067, FBXO34-AS1, PRDX3, ENSG00000283123, ENSG00000105889, MANSC1,
NRL, MORC2, LINC01254, ZWINT, CAPN8, MICU2, TLE6, LINC01116, RAC1, NPAS3, ENSG00000253884, GPER1, DCPH1, GOLGA7B-DT, ENSG00000229931, APC2, ENSG00000219700, SAMTOR, PCDHB13, VAPA, LOC124900217, SCGB3A1, ENSG00000233529, ENSG00000273433, NUP210,
SLC35F2, NBPF1, ELOVL1, AACS, HLA-DOA, AL022313.4, CEP70, AK3, LOC102546299, ASCC2, TEPSIN, RPL34P27, AL359915.1, GYS1, BCCIP, HBS1L, TMEM107, IQSEC3P2, VIM-AS1, POU2AF1, CHERP, PTPN9, NAMPT, ZDHHC9, SACK1F,
ENSG00000279725, FSTL5, PDCD2L, FUT9, ZNF721, RMND1, ETV6, GCAWKR, PUM1, ZNF892, AC068831.6, EHD2, MAPK8IP1P1, ENSG00000227195, DIP2C-AS2, LINC00658, SH2D3A, MBIP, FEZF1-AS1, RPA3, UQCC3, ENSG00000119812, N4BP2, PPHLN1, METAP1D,
STRA6, C1QTNF1-AS1, MYO15B, ZNF750, ARL5AP3, CD247, LSM2, PTPRB, ENSG00000276089, DMAC2L, PLEC, TMEM69, MAPK7, MT1X, AL121906.1, GOT2, QTMAN-AS1, PRKAR1A, CDR2-DT, TACR1, ZNF570, DTYMK, UBE2Q2P7, UBN1, RASGRF2,
ZNF580, ENSG00000251131, RNF40, ZNF343, IGHD3-3, Z97192.1, SBSPON, KIF20B, FBXL13, MPI, CSTB, TCFL5, URM1, CYP21A2, MANBAL, SLC25A40, LOC124904642, ENSG00000280222, ENSG00000224277, ECI1, GTF2A1, MIR548AL, SNRNP70, ENSG00000283197, SNORD37,
KBTBD3, PIP5K1C, PHF12, DNAH10, KATNB1, LSM14B, MYADM, TMEM183BP, RNF31, CBLL1-AS1, YWHAH, RRN3, SLC34A2, ENSG00000214867, SEPTIN1, APOE, IL40, CDC123, BLOC1S3, TRAF3, SECISBP2, DICER1, OVOL2, UBXN4, AC040174.1,
USP3-AS1, KIAA0319L, AKAP3, MTHFR, ALCAM, TOX-DT, SPIN2B, ANKRD13C-DT, ASF1B, H1-8, ADH5P3, EXD1, AC005759.1, AC010969.1, MARK3, GPR27, EPC1-AS1, TLDC2, TESK1, INGX, BCL3, AC254629.1, ARFGEF3, STON2, EFHB,
TPT1P5, MORC2-AS1, TSEN54, SLC25A48, FRMD3-AS1, CD8A, TRNP1, S100A6, NETO2, TUBA1B, LOC105370769, EFNB2, HEMK2, ENSG00000229367, LRRC37A3, SNORD115-32, ENSG00000271707, ENSG00000250715, ENSG00000254855, PDCL, ENSG00000230330, RPL11, OXTR, RDXP1, SPAG7,
ZC3H12A, AC009716.1, GATA2, EGLN2, ARHGAP23, ENSG00000253569, MIR7153, KRT10-AS1, ENSG00000255749, SLC23A1, TGFBR3, LIN37, DHX37, SPAG9, TSFM, ADH5, ENSG00000276386, SMARCC2, SLC45A1, CLCN5, NDUFS8, ZCCHC4, PKP4, ZNF385D, RNU5F-2P,
ODC1, LBX1, ENSG00000259246, ENSG00000253233, HEATR1, ATG4B, DNAJC27, NOP53, BLMH, ABCC3, GRSF1, CRTC3-AS1, GPHRA, ADAP1, ACVR1, ENSG00000186047, MRPL18, MEMO1P4, ZBTB5, NFE2L1-DT, GAPDH, PDE11A, NT5C, LYPD4, ZNF544,
SHC2, SELENOS, ZC3H6, SMYD2, SEPTIN12, LINC01973, PRDM8, LRIG2-DT, DTX4, SNUPN, ALDH1A3-AS1, DPH2, ENSG00000267477, EED, ANGPTL2, NORAD, SDHAP4, AC090607.5, AC104964.2, RN7SL359P, RAP2C-AS1, ZFP36L2, TUT7, ENSG00000259161, PRELID1P1,
KNTC1, ENSG00000232044, CD53, PRKAG2, PSMC6, CLMP, GORASP2, AC090912.1, AC080188.1, ODR4, XIAPP3, CNPY1, AL449423.1, GCC2, ENSG00000256028, EFR3A, SNORA26, ENSG00000228953, RPS6KB2, C10orf67, USP4, ZFPL1, CCDC57, CNOT11, TTC9C,
PURG, VEPH1, MAIP1, FBXO46, HDAC11-AS1, ENSG00000268858, ENSG00000269037, KLK8, CNTNAP5, TMEM94, CLPS, PDHX, PPP1R3G, ZNF142, SLC25A19, TRAK1, ATG2A, RLN3, ENSG00000254610, SNHG8, AC100778.3, EPN3, AC053503.4, DHH-AS1, NOC4L,
TTLL7, ENSG00000253213, GPR101, PCID2, SUPT5H, ENSG00000198948, C5orf47, BCAM, YIPF1, RBKS, ENSG00000254678, TAT-AS1, SRRT, CDK5RAP3, GOT1-DT, ENSG00000229590, AC245164.1, ADAM12, CDCA5, ZNRF3, RAI1, SNX31, RECQL4, KBTBD12, MIR1471,
NUCLEOLIN, CDCA7, LRPAP1, RMI1, EXT1, SPHK1, PCYOX1, HSPG2, PTPRVP, NPDC1, WDR70P1, ENSG00000263620, DZANK1, MIR3196, CACNA1H, INTS3, MPHOSPH9, MCL1, GCA, MGAT4A, ACSBG1, AC010536.2, PRAC2, EEF1E1, SNORD104,
SYT13, AL133372.2, CERK, AL049612.1, CACNG2, ME2, USP21, DRAM2, H3-4, ENSG00000154874, S100Z, DNAAF19, C15orf40, IL2RB, FAM131B, OSTM1, SLC19A1, AC004825.2, CPT1C, CD99, ENSG00000260382, NHLRC3, CASC3, MMAB, AL139412.1,
ENSG00000234043, BCAN-AS2, RNF114, KIF16B, ABHD13, VDR, AK5, DHRS2, MIR6784, NUP93-DT, INTS9, SND1, ZNFX1, PSMB6, RELA, SYVN1, PNLIPRP2, FBXW5, GPX1, ENSG00000279484, SYTL1, EDEM2, ENSG00000224555, ENSG00000231770, ZBTB8A,
AC079949.1, MAPK8IP3-AS1, MCFD2, ZFAND3, ENSG00000232369, UBR4, ENSG00000259349, FRMD3, LILRA2, LOC124904411, CCDC186, RHBDD3, ENSG00000270876, BIN2, ZNF384, ARF6, TRAPPC8, ENSG00000249359, MIR378B, AC017104.1, ZNF607, RAP1GAP2, CNTFR-AS1, NPEPPS, ENSG00000258793,
ZFPM2, GFM1, CHAD, IBA57, RFPL3S, ENSG00000268187, SETBP1-DT, KCNK7, AC116036.2, PRKCH, PPT2-EGFL8, LRRC23, ENSG00000262633, EIPR1, TCERG1L, CAMK2D, LEP, NR6A1, AC011676.4, RNF225, LIPA, ZFY, RPL37P1, ARRDC2, AL359397.1,
BOD1, QRFPR, GMCL2, ENSG00000271538, MAG, MCEE, TIAF1, LOC645482, ZNF423, LOC100422399, HAS3, ENSG00000256803, AFG3L1P, TSR1, ENSG00000176043, TEN1-CDK3, ENSG00000243974, PTGS1, ULK1, ENSG00000228979, FASTKD3, PPP1R9A, H2AZ2, PAXIP1-DT, ENSG00000219891,
ENSG00000227747, AL596244.1, PTPN1, NKPD1, TPCN1, LCN8, PCNT, DNAAF5, ENSG00000255111, ENDOG, ENSG00000225392, FAM133B, HDHD5-AS1, ENSG00000232788, ERCC6L2-AS1, PPP1R2B, UBE2N, RAB8B, XPO7, ENSG00000256209, MIR4530, SLC4A3, SLC8A2, REST, SLC8B1,
ENSG00000230450, AC008760.2, VASP, CDV3, KIAA1549, STXBP5L, AC006003.1, ENSG00000256790, ENSG00000236153, MIRLET7E, AC005786.2, VPS45, ENSG00000263020, TMTC4, PGM2, EVX1, ARPP21, RNF151, BCAP29, PROSER3, S100A11, PLPPR5, TMEM43, PMF1, ORC3,
RBM39, ZNF34, RIMKLB, CACNA1D, SLFN12L, TFDP1, OMP, LINC01356, MALSU1, UBOX5, SMG1P1, AL358472.3, ENSG00000279809, POR, ENSG00000235214, BLTP2, CREB3L2, MIR3190, ACOT12, NHSL1, CLN8, TFB2M, SS18L1, DDX47, GPCPD1,
STK11, ENSG00000244932, CCDC117, LINC03009, LATS2, AP000769.2, ACBD4, KRT18P17, TSHZ2, CANT1, KIAA1586, CAMKV, RBM26, EEF1B2, INSL3, FAM24B, ENSG00000255145, ENSG00000270435, PRDM4, LOC101928295, EIF4E3, TIMM17B, ME3, TSPOAP1, NTNG1,
GATAD2A, GREB1L-DT, NUP37, ENSG00000218980, VAMP2, ARHGAP30, ZEB1, HMGCS1P1, ZACN, ZNF836, DDX50, IRF2BP2, HSCB, TAB2, LIPT1, RND1, FAM221A, BBS12, ZKSCAN2-DT, ENSG00000122043, NFU1, MIR34B, AHCY, RPL32, LOC124902940,
ENSG00000279495, ARK2N, PHIP, AC027243.1, PRPSAP2, RNU4ATAC5P, ENSG00000258544, RAD21, ENSG00000278013, JMJD4, ENSG00000236814, BTRC, MTURN, GLI1, AC135782.2, SCP2, BCAN, USP1, DHX34, RIOX2, AF111167.1, ENSG00000225027, LOC643381, RNA5SP269, AC096920.1,
ENSG00000223935, SYNE1, AC008543.5, PLLP, CLDN18, TCEA1, LCN9, WDR7, OIP5-AS1, NADK, DNAH11, SIRT5, MIER3, SALL1, RNGTT, TMEM51, KRT223P, TAX1BP3, ENSG00000272135, ENSG00000261263, RNU1-1, SEC13, ENSG00000263551, AC118755.1, UFL1,
MTREX, IQCH, MTDH, LINC01101, NKX6-3, KRT20, LEMD2, AC090527.3, PSMG2, SNORD12C, HS6ST3, AC008737.1, RPL21P117, HPN, ZFHX4, DDB1, AP2B1, ADCY6-DT, KCNK6, ALDH1B1, ENSG00000279459, DYNLT5, ALDH18A1, MRPL43, TRIM61,
ST7-OT4, OTUD6B, NDUFB7, KDM5B, LYRM4, SPTY2D1, ENSG00000249079, CHODL, ACOT13, PRSS53, COG5, ENSG00000251101, ENSG00000270067, GRIN2B, SNRPF, COMMD4, ZC3H7A, SLC44A3-AS1, ENSG00000176183, FBXO42, ENSG00000248895, ENSG00000228252, CCNC, SPTLC1, LAT2,
RAB29, GDF15, WDR31, MIR3912, AC063976.1, ZNF668, NARS1, LRRC36, TLN1, NME1, USP34, BUB3, FBN3, ZNF542P, TMEM67, CEP85, CEP20, CKMT2-AS1, DLAT, LYPD5, HCCS, AL133387.1, ATP8B3, DOLPP1, ENSG00000272692,
ENKUR, INAVA, NECTIN2, ENSG00000223559, GHSR, RNU6-1158P, MORN5, LINC01446, COL11A2, HLA-C, PCDHA6, H2AC25, ENSG00000267174, TDRD3, EHMT1, GTF2IRD2, PHKB, ZCCHC3, LINC02980, DLST, ENSG00000261549, ASB2, SEMA7A, ATP5MG, PPP2R5A,
ZNF691-DT, RNU6-1107P, VPS51P10, ICMT-DT, FXYD7, OTOP3, WDR77, NAIF1, CDC23, DDX59, ENSG00000230739, CLEC9A, ANXA4, RP9, ENSG00000235237, FA2H, HMG20B, ENSG00000279326, MRGPRG-AS1, ENSG00000228015, UNC79, ENSG00000234709, KDM4D, PHF11, MCM5,
EPN1, AFF4, LOC124904795, PCGF3, SMIM29, FIZ1, ATG7, DNAJC30, LOC124903670, BMPR1B, PPP1R36, FAM86KP, ENSG00000215326, ENSG00000272259, KCNB2, BRI3, CCN3, ENSG00000274605, ENSG00000262660, PPP2R2A, RNF24, MIR4470, NRBP1, ENSG00000232486, ENSG00000253133,
VN1R64P, AC079178.1, ENSG00000267321, VCAN, SGCA, EXD3, GRID2, STX16-NPEPL1, COMMD6, LOC107985535, SKIDA1, MTX2, CBX3P2, HNRNPA1, DHX9, CCDC159, TNK2, SZT2, FANCB, WDHD1, ENSG00000234664, VCPKMT, DCAKD, XRRA1, MYH10,
TMEM263-DT, ABHD4, ENSG00000273154, OTUB2, P4HTM, ENSG00000205579, PPP1R21, TRMT2A, EIF2AK3, DDX10P2, CFAP97D2, ALOX12P2, TARBP2, AL137026.1, CCDC144NL, GIGYF2, DOLK, ENSG00000253320, ENSG00000236658, PCBP3, VPS51P18, SAMM50, GSTP1, PTPRJ, KIAA0040,
KREMEN1, AC006116.9, ADCY8, SEPTIN10, AC005288.1, FBXL6, ARHGAP35, BCL2L14, C1QTNF1, LINC00665, CDC42BPG, TTC4, ENSG00000224620, ENSG00000215483, ACP1, AC008572.1, TSPAN14, ENSG00000258674, SCAMP4, ENSG00000250339, MTHFD2L, ENSG00000278200, TCTA, NPTN, NKAPD1,
HUNK, ENSG00000180015, PITHD1, MPC1, TSPAN3, ENSG00000204352, U2SURP, ATP8A1, PRTG, ZNF295-AS1, LINC02139, ENSG00000120709, ZNF567, HARBI1, SNX17, RPA1, ENSG00000245662, PCNX3, POGZ, AC003965.2, VAMP7, LSP1, ENSG00000231395, ENSG00000213236, ENSG00000250039,
CARMIL2P1, MAPK8IP1, SHISA4, WDPCP, RHOC, BIVM, AL358790.1, S1PR5, LINC02210, RFX6, CTDSPL2, CDIPT, TRIP6, SLC36A1, GPR89P, SERPINE2, CDC42EP5, MIRLET7D, ENSG00000260882, NUBPL, CELF2, LOC100128833, OTOP2, AC140118.1, EOLA1,
ZC3H10, PRIMPOL, NCAM1-AS2, CFAP157, NRN1, GTF2A2, DPH1, MSL2, ZNF500, SMC3, DMRTB1, ENSG00000280890, GFER, CRAMP1, KPNA5, RNF7, PPP1R12A, PRDM10-DT, CABP2, ZBTB39, CNP, CES3, MON1B, AL133551.1, FTSJ1,
ARFGEF1, C6orf136, SPAG4, ADNP-AS1, FAM228A, TMEM165, ENSG00000262879, ENSG00000258813, NDUFS6, AC138207.4, UBE2L6, RNF169, AGAP3, CAPZB, B4GALT4, ENSG00000260729, AC105393.2, ENSG00000171570, ZNF662, CELF1, DR1, POTEA, CBR1, EIF1, UFSP2,
CABP1, LARP6, TNFRSF1B, IDE, ENSG00000230154, PIGO, SRSF7, ENSG00000203546, UBP1, AC104564.3, IL5RA, CRABP1, SLC38A3, TPM1, CRTAP, CMTM1, RPS6KL1, ENSG00000277427, ENSG00000279886, PFN1, ENSG00000218676, LOC105372441, CYB5A, ZNF714, GRM4,
ABHD3, RECQL5, ENSG00000236617, FTCD, DCLK3, PAX8, CCDC77, CASKIN2, ROSSALIND, NCOA3, AC080013.6, KLHDC10, MIR3150BHG, UBE2L3, AC011337.1, ENSG00000254151, AC009163.7, ENSG00000266473, DHRS4L2, ELP4, MMRN2, ENSG00000250293, PTPRM, SDAD1P1, DTX1,
MEIS3P2, STK11IP, FADD, ENSG00000259843, TEKT4P3, PIK3CB, TMEM64, RPSA, TSHR, AC009063.1, ZNF582-DT, R3HDM2-DT, GRK1, ENSG00000176700, ERLN, TMEM143, RHBG, CTTNBP2NL, PDZD7, ENSG00000235079, BRDT, AC079610.1, TAPT1, CCDC28B, ECRG4,
LSR, TRIM35, ENSG00000229703, ANKRD34A, ENSG00000278999, MRPL21, ENSG00000213209, DKKL1, ENSG00000258256, SDHAF2, DVL2, CNIH3, CCDC102B, AQP7, AC138512.1, FRA10AC1, COPRS, ENSG00000279222, PHKG2, PNP, ZNF784, PRPF31, HSDL1, DZIP1L, LBX1-AS1,
PUS7L, C1QB, ENSG00000214796, ENSG00000145979, LBR, TFCP2, SOCS5P2, RPL31P2, ZNF541, ENSG00000230571, KCTD5, HIBADH, COQ8B, UQCRQ, ENSG00000262434, ECHDC2, SLC41A1, CLK1, SNORA24, YWHAH-AS1, MTHFS, TTL, APBB1, ENSG00000215067, ENSG00000230084,
HDGFL1, ZBED5-AS1, PIGT, CDRT15P3, SERTAD2, AC245041.2, SLC35G5, WFDC1, TRAF3IP2-AS1, DYNC1I2, POMK, ZNRF3-AS1, MTRES1, AC091153.2, PSMG4, ICA1, KRT8, SLC25A1P5, CYLD, TBX4, ENSG00000258457, GADD45GIP1, CHKA, XNDC1N, AL592464.2,
LRRC37A5P, SLC9A7P1, ENGASE, PRMT5, LINC02522, REEP4, ENSG00000256594, RN7SL692P, LRRC8D, SLC39A10, SEZ6, SPATA22, SUGT1, TSR2, TEX35, POU6F1, RABL3, DHX57, CD63-AS1, ENSG00000258960, SLC26A11, SSTR3, LRRIQ3, ENSG00000283528, BOLA3-DT,
TBP, DCP1B, GTSE1-DT, AC080013.5, VMP1, ENSG00000004866, PURB, KRTAP17-1, Z92544.2, ENSG00000218976, PRSS23, RRP1, NHP2, TPST2, STXBP4, LINC01266, RCOR1, TM4SF18-AS1, CR1, AOC4P, LINC01856, FADS1, CNR2, MTND2P15, NDUFAF4,
LOC100133252, CCDC82, MAP3K8, ADGRG2, SEC31A, TRAPPC14, RASAL1, LOC105372710, VPS51P11, D2HGDH, AL136982.7, TRCG1P, LINC00662, RNU6ATAC41P, ENSG00000251604, ZNF717, IGFBP3, CWC27, CERS5, ENSG00000254854, ENSG00000232104, TMEM131, ENSG00000242062, AGA, AP002478.2,
NXT1, AL663074.1, RUNDC3A, PPIH, AL354707.1, MUCL3, NLRP1, OPTN, SMURF1, ACOT11, ZNF775-AS1, PAM16, PRRG4, ENSG00000268723, FCSK, NEK3, AF067845.1, TEX38, ZNF433-AS1, COPE, REM2, SMARCA1, USP37, TRIAP1, ENSG00000237308,
IPO4, C16orf89, ENSG00000217783, ENSG00000237945, ENSG00000232599, ENSG00000261227, MXD4, HSPB9, MED15, ENSG00000274547, AC074044.1, HGS, SUSD2, HMBOX1, ENSG00000261242, WDR27, DOCK4, TBC1D2, USP11, GPRC5A, AC016747.3, APEH, RNF157-AS1, DPM1, UBTD1,
ZNF8-ERVK3-1, ST8SIA6-AS1, ENSG00000255730, ENSG00000162685, AGBL2, LOC122526780, ENSG00000257830, CCDC177, ZDHHC17, NR4A2, ZNF517, ERN1, AC018946.1, SFXN3, POFUT2, UBE2F-SCLY, XRCC1, ZNF576, IGFN1, SAP130, FAM47E-STBD1, BTG3, C1QBP, PTP4A1, CDH18-AS1,
NUDT16, CD46P1, ENSG00000231240, FEM1AP2, PSMG3, MLH1, PHF10, DET1, CKAP2, AC008734.2, TSG101, LCP1, SNX30-DT, KCP, SLC12A2, BHLHE41, IGSF9, SPOCD1, CALCB, AC009133.2, HTT-AS, LINC02900, ENSG00000197943, TCF15, PCLAF,
SH3TC2-DT, TPO, SEC23IP, AL512598.1, MIR6068, ENSG00000258130, HINT2, ENSG00000238049, ELP5, SOX30, CHMP6, AC087239.1, PHACTR3-AS1, ENSG00000279133, MYDGF, KCNIP3, ENSG00000241627, TENT2, CHRNB4, MMP16, ZCWPW1, MGLL, HDAC4-AS1, XIAP, GABPA,
MARCHF10, ENSG00000218586, TLE3, AC004597.1, ENSG00000279877, STIM1, AC084082.1, ENSG00000228037, CAPN13, GPRC5B, TCP1, ENSG00000267681, PIP4P1, CACNG6, SUPT20H, SLCO5A1, LUC7L3, SNORD26, PPP1R14B-AS1, AC005920.1, STAT2, DDX54, C20orf96, AC023078.1, AC108449.3,
BCL9, ADCY4, ZNF556, CHRD, ATG4A, GOLGA2, USP40, FRS3, TP53BP1, FBXL7, PCDHB10, ENSG00000283590, PSMA8, AC135050.3, ENSG00000198211, AC135178.2, GCLC, CENPT, PRRC2A, SMARCAL1, MIR503, PMS2CL, RPL12, KIF21A, NACA4P,
FIG4, CREBZF, FTCDNL1, CINP, ENSG00000261717, MLC1, MT2A, LINC01694, ENSG00000248795, ENSG00000224637, OXNAD1, RPL13AP5, TUFMP1, SLC3A1, DNAJC14, PRPF3, TIGAR, USP19, ZBTB47, LOC100506235, TSC22D1, SERPINH1, ACVR1C, GDF5, TSSK6,
LOC101927687, MIGA2, SLC60A2-DT, ENSG00000246263, NWD2, UBAP1L, ETFRF1, ATXN1, AGO2, NAMPTP1, KRT18P14, ITPRIP, ENSG00000273677, GTF3C2-AS2, TBCD, LINC00354, SMAD5, FBXL17, ENSG00000231228, SCO1, AGPAT4, EXTL1, CFLAR, PPP3CC, REV3L,
EIF4ENIF1, TMEM154, ENSG00000188086, B4GAT1-DT, PTPN18, RTF1, NEURL2, STX10, LOC105377203, MIR4500HG, ENSG00000268595, ENSG00000128692, BAZ1A-AS1, ZNF256, FAM78B, ENSG00000230997, AC097381.3, AC040914.1, ART5, ENSG00000250238, KMT2D, ASCL2, TMBIM1, POFUT4, MRPL48,
CD27-AS1, ENSG00000272139, STARD3NL, HM13, NSMCE2, ENSG00000251461, SLC25A17, ALK, SP8, UAP1, CFLAR-AS1, ENSG00000266865, TMEM144, NCAPD3, PLA2G2C, NAA80, EXOG, CTTN, RBMS1, ARAF, USP27X-DT, ENSG00000159239, ENSG00000255318, KISS1R, ACSS2,
SLC41A3-AS1, INO80B, WNK3, LMO7-AS1, ENSG00000227175, AL590235.1, SMAD2, CHCHD6, TRIM69, SEC14L2, ENSG00000272104, NDUFC2, SNORD110, SEC63, SLC12A2-DT, ENSG00000260093, NDUFS4, CFAP221, TBK1, ENSG00000225864, RAX2, AC104002.3, RPL34, CACNG4, HIBCH,
IQANK1, AL132655.2, ENSG00000273066, AL513327.1, SLC6A15, EIF4A1, PKNOX1, ENSG00000244086, TAMM41, CSTF3-DT, NUCB2, RPL7L1, CHM, RFC1, ENSG00000260669, NDUFB8, PBX2, TRMT61B, TPBGL, SYNJ2, AMH, DAGLA, PTS, NFIC, LOC124903567,
CLVS2, AC079766.1, ATP2A2, GVQW3, AP5Z1, ELOB, ENSG00000103200, ZNF397, RNU6-525P, WDR86, TMSB10, RAP1A, AC074212.1, CMKLR1, ENSG00000251680, MAN2A2, ENSG00000237236, MAST3, MIDN, SNORD34, WASHC3, ENSG00000250634, ENSA, FGF17, ENSG00000224458,
ENSG00000256450, MXD3, BAG6, SRRM1, CLEC16A, MROH2A, CAT, IL11RA, RTEL1, METAP2, AP003559.1, AC020934.2, NLE1, SESN1, AMBP, SGSH, DLL3, ENSG00000238141, MIR6069, ALKBH7, NR4A3, XYLB, C5orf15, ENSG00000257303, PLIN5,
USF1, GNPDA2, NTMT1, SNRPE, TRAPPC9, THUMPD2, BMP1, PRKCD, SLC37A1, ZNF527, AC084346.1, GMFG, LYSET, ENSG00000254140, GPR162, CTIF, RIPOR2, ZNF445, ENSG00000234575, AC139149.1, TENT4B, ENSG00000283580, ENSG00000214265, ZMYM2, GYG1P1,
LMO4, MIR4638, C17orf113, AKAP10, CENPF, Z93930.2, AC011498.1, ENSG00000234337, CROCCP2, RESP18, LINC01600, INTS13, MARF1, SIT1, ATP5F1B, ZNF688, ENSG00000259341, AC018529.1, MIR3189, ACTA1, ETV5, ATF6B, INVS, DDIT4L, SCTR,
HOXC-AS1, ENSG00000236583, TMEM248, API5, ZNF805, AGGF1P7, ENSG00000187172, PHLDB1, ENSG00000224032, MIR142HG, ZNF589, PYGO1, TMEM177, SELENON, TMED9, MIR124-2HG, PRIM1, SFTPD, MRPS14, IGSF9B, PABIR2, CYB5D2, LOC105374971, COX7C, GCGR,
AMFR, LOC124900370, RGS7, SNORD55, ALG6, ITGAV, TANGO6, TH, MIR5587, PPCS, PLPP5, LOC100288001, SLC25A51, SRC, RGS11, DLC1, CRCP, ZNF438, CDC25A, ENSG00000255992, STK38L, TOP1MT, HAUS8, PSMD5, ST6GALNAC1,
RCAN2-DT, NUS1, FAM241B, BIRC2, NOL7, RPL15P18, ENSG00000279605, FKBP10, ADGRB2, COXFA4L3, LOC105371559, CAPRIN1, TCF20, TOP6BL, DMGDH, KLF3, CIDECP1, PSMA1, IFT140, ZNF583, AP4E1, PODXL, TGFB1I1, CHMP2B, ENSG00000279609,
ENSG00000260170, RAB11FIP1, P3H3, RPS2P24, PSMG3-AS1, ENSG00000263809, F11R, BCRP2, L2HGDH, TYW3, EMC4, SERHL2, RNA5SP532, SIPA1L1, ARSK, ACAN, CXCL12, MYH7B, CCNYL2, ZC2HC1A, LRP5L, RAET1L, CCM2, PTGES2-DT, ZMYM4,
EGR3, ENSG00000278650, LRRC25, ENSG00000279956, C12orf60, CD24, SLC35E1, CHIT1, TMEM216, DIP2A, GPS2, PIBF1, SRPRA, USP38-DT, ZFP62, ONECUT1, BCL7C, RCHY1, DGAT2, ENSG00000260156, ENSG00000250825, FAM21EP, CSPG4, TINAGL1, PAH,
DENND5B, ENSG00000215349, ATG12, C1orf52, COQ10A, GNAT2, BMP8A, CAV1, FEN1, ENSG00000254860, LINC00682, SV2C, AL359182.1, GIT1, LINC02851, SLC4A7, AL353708.3, CDCA3, MRPS22, C1orf50, ADAD1, HMGN2, MBTD1, MARCKS, GRID2IP,
ANKRD17-DT, FAM135B, ENSG00000236869, HYOU1, ENSG00000270593, ADD1, ENSG00000266824, TMEM63C, ENSG00000268061, SEMA4B, PSMD14-DT, ENSG00000203441, POU2F3, ENSG00000251204, RASA4, GREB1, ENSG00000241095, TRAK2, MIR23A, ALG11, AP001020.3, ARHGEF26-AS1, ECSIT, SF3B6, TNFRSF10C,
TBKBP1, XYLT2, RAPGEF2, RNVU1-22, HOXA11, ENSG00000248590, DUSP23, UBE2K, PKDCC, MCMBP, LOC105377155, VLDLR, LINC02323, HEXIM1, TTC38, VTRNA2-1, KCTD15, ELAC2, AHCYL1, FLYWCH1, ENSG00000254454, HOXA9, ENSG00000133961, THAP7, NAP1L1P1,
ENSG00000269859, DMD, DENND6A, RPL37A, SULT2B1, MRAP2, ENSG00000228262, LYRM9, ALDH1L1, EPB41L5, DNER, COG4, LRRC49, ZNF493, RPL21P81, RPS14, RNU6-1099P, NCAPH2, RPS2P34, KAT6B, AIFM2, ALDH1A2, IRAG1, HCG18, FOXI2,
ZEB1-AS1, DHRS1, GTF2I, LMNA, RPL3L, RHOT1, KDM1A, MECP2, ENSG00000251467, KIF22, COL7A1, MIR1-1, CPEB4, TMEM178A, AC092944.1, RGMA, ENSG00000280233, CDK9, RNU4-47P, TCF7L1, TMEM14B, IL4I1, H3-3B, ENSG00000270434, KIAA0930,
LRP4-AS1, ENSG00000263917, SERPINB9, ABCC10, ANAPC5, JUNB, WDR47, CD47, Z98884.2, FGD5P1, AP3S1, NDUFAF8, CA10, CHID1, SAYSD1, MINK1, RNU6-1028P, RRAD, SNRPA, TCIRG1, SIRT7, LMTK3, C10orf105, ENSG00000235042, ZNF609,
ATP5MJ, MED24, ARHGAP40, FNDC3B, MIR574, AC242426.3, IL18R1, TTC39A, TSNAX-DISC1, ENSG00000259929, THRA, ENSG00000225098, FAM76B, CORO2A, PDIA3, SLC33A2, TMEM179B, LCOR, CACNB3, CTU2, SAP30-DT, AC004706.1, SIRAL2, ARL4A, PMS2P4,
ZNF704, NKAIN4, SIX4, DNAJC7, GK3, RPS28, SUCLG2, GATA5, RAP2C, RTN4R, BCL11A, LSG1, AP003071.1, ENSG00000279872, AC006449.6, H2BC10, S1PR3, TMEM53, RGL2, ISLR2, OGDH, BPNT1, BSN, ENSG00000215317, AC010271.2,
CDC45, ENSG00000229666, ENSG00000234494, KAT2A, CUL4B, ZNF529, ZNF501, RAD51C, NOP14, YAE1-DT, WDFY2, MPLKIP, ENSG00000137843, ENSG00000249013, ENSG00000229161, ENSG00000241572, TLX3, F10-AS1, HNRNPR, ZNF710-AS1, SKI, PHYHD1, AHSA2P, NRXN3, ENSG00000225511,
AP5S1, LRAT, CBLN2, ENSG00000064489, SATB2-AS1, SPNS2, LOC107986277, FBXO11, RNU6-8, EP300-AS1, CCDC107, ARL1, RALGAPB, ENSG00000205361, TENT5C, RAD21-AS1, NFAT5, ENSG00000233347, TIMM9, ENSG00000267676, ENSG00000223635, ENSG00000225760, INSR, PNLDC1, TMEM92,
ERBB2, RSAD1, HSPA8, CSNK1E, DRAXIN, HSF1, RITA1, GPHN, CHMP4C, GBA2, P2RX4, RBBP5, RNVU1-26, TEX261, LOC101928053, ENSG00000267110, AL390961.2, ZFP69B, PPIG, MIR1538, IQGAP1, TMEM150C, C19orf47, ARFIP2, ENSG00000255725,
BANF1, ENSG00000244619, AL390037.1, ENSG00000254554, TEAD3, COPS3, AC109460.1, ENSG00000283224, WNT9B, SLC38A5, STARD8, PRDX1, TMEM260, SRSF5, MRPS31P5, SLC13A3, UBE2W, ENSG00000261333, SNHG5, NIPAL2, FBXO22, FBXO39, ENSG00000234629, LYNX1, BHLHE22-AS1,
SLITRK3, AC055717.2, AKAP5, GAS8-AS1, CSPG4P13, ENSG00000266920, UBAP1, PIK3C2A, RAB17, ENSG00000255339, ENSG00000279878, SORD, AC003986.1, MERTK, FAM117A, TTLL9, PRRT3-AS1, AC134772.1, UBE2H, XPOT, FAM3C, CHRNA4, UBE3C, ENSG00000235522, GASK1A,
RGS16, JCAD, CBLN3, CLNS1A, PLEKHH2, RNU2-63P, RANBP3, AC093677.2, BICDL2, AC000067.1, DPP9, ZMYND12, LOC124900269, LINC00471, JPT2, SLC44A2, IFT74, ENSG00000259060, PRKACA, DUSP11, KCNC2, SEC11C, AC037487.2, COA3, RPL30,
CEP131, RPL13AP6, FAM151B, EFCAB6-DT, MAP1B, MAP4K5, AC107373.2, SDHAP2, CORO6, HTRA3, PACRG, RAET1G, ENSG00000279703, AC144836.1, PCBD1, RBBP9, TBC1D9B, SETD6, PANK3, AC022007.1, AC114730.2, STK40, ERP29, RHOG, CYB561A3,
ENSG00000225720, ENSG00000251670, ZNF490, LOC283683, ENSG00000206145, ITGA9, ERBB3, AKAP8L, PDSS1, KCMF1, RASL12, KHDC1, LNC-LBCS, AP001107.2, SELENOI, ALDH3A1, GADL1, HNF4A, ENSG00000269646, ZNF324B, SEC23A, APOBEC3A, ENSG00000251108, EXTL2, DDX60L,
ZNF71, ENSG00000259059, ITM2C, FAM184B, FCHO2, LOC107985101, CPS1, TEX12, GRIK3, DCAF15, KICS2, CFAP300, INSRR, STRADA, SUGT1-DT, BNIP1, ID2-AS1, AF111169.1, MCRIP2, CRYAB, AC018926.2, LOC100500719, TRIM50, PLXNC1-AS1, CCNQ,
LRIG3, PWWP2A, CHRDL2, LIX1, HAUS5, YBX1, C2, PRKCZ, GMFB, BYSL, ANP32E, LOC100419572, CSTF3, NPAS4, ENSG00000243802, SQLE-DT, LCT-AS1, ENSG00000213061, NMT1, AC021534.1, KLK13, ENSG00000225603, ENSG00000269148, LINC01647, TAF4B,
SFXN5, ODF2, ERICH6-AS1, MARCHF4, ABCC9, SNPH, SECISBP2L, POLR3A, ANLN, CD19, MIR4522, C3, RPS4X, AC022509.4, FMN1, SDF4, CKLF, ZNF19, SEPTIN9, ARID1B, FGF12-AS2, C15orf62, LOC105374088, ENSG00000228242, ENSG00000280194,
ASCC3, SIVA1, SSB, TRIM37, C1D, RPS2P6, ANAPC2, ZNF264, ZNF726, CDH23, ANKFN1, CBFA2T2, AC012363.1, DNAH12, ENSG00000169093, TSPYL5, STK4, LRP8, MBL1P, ST13, BNIP2, RNU2-37P, AP002433.1, SLC22A3, BLNK,
MAGEA4, SLC25A36, EIF6, FAM114A2, PADI2, CCM2L, HOMER2, FCHO1, ENSG00000259164, ENSG00000254320, MISO1, THOC7, ENSG00000269547, IL17B, TPTE2-AS1, CSMD2, AC009088.1, DNMT3A, GLIPR1L2, RPL22, STX11, NUP153, AADAT, LINC02870, AC090115.1,
ZFP30, SLC9A6, USP45, LRRC34, L3MBTL3, PHLDA3, ENSG00000279322, ENSG00000274884, ENSG00000172014, ENSG00000213409, ENSG00000253329, TMEM183AP2, CCDC92, AC073263.2, XPR1, MIR3202-2, RPL10L, CCDC88B, AC136475.9, ENSG00000261147, CXCL6, RAB4A, ABCC1, AC073052.2, DENND4C,
SAMD4A, BX255925.1, ERCC5, PABPN1, WBP2, HPS1, TRPC5, ENSG00000224232, MIR4999, TMEM72, TH2LCRR, MIR7845, TSLIG3B, CPNE8, TMBIM4, LOC124900521, METTL18, TXN2, ENSG00000259338, DDX11L2, MPRIP, KIF15, ITGA11, DCAF11, MAZ,
NRIP1, RPL36A, MCM8, KLF2-DT, ENSG00000243304, LINGO1-AS1, TPRG1, ITGB2-AS1, ADAM33, ENSG00000271040, USP10, TMEM117, DLGAP1, NTNG2, YME1L1, NFKBIA, KATNBL1, AL121820.2, PRKAB1, TM2D2, ENSG00000272752, FUBP1, ACTR1A, SLC25A16, FLG-AS1,
RABEP1, ENSG00000277986, RPS2P57, ENSG00000215158, PHF7, CYP27A1, ARL6IP1, AC069503.3, ENSG00000253395, KCNH1, RNU6-120P, PEX3, TRNT1, STAM-DT, ENSG00000254727, MLLT1, AL137856.1, PAX9, PXYLP1, ENSG00000260420, FXR1, UBE2E3, VTI1B, ENSG00000268575, PRXL2C,
SLC20A2, RSRP1, ENSG00000267624, CYP2J2, IQCC, ACLY, PITPNC1, NOTCH1, ENSG00000213120, ADGB-DT, GPN3, PROSER2, TXNIP, IL6R, PPP1R37, ENSG00000221961, POTEH, LSM10, KANK1, AC009309.1, POLE3, SUN2, TNNI2, VRK1, ENSG00000258325,
ENSG00000243501, GPANK1, ENSG00000226659, ENSG00000282206, ENSG00000111850, A1BG-AS1, HIF1A-AS3, TEX9, ENSG00000258881, FURIN, RNU4-30P, LINC00567, PGP, GPRIN1, PROM2, ENSG00000226558, AC039056.2, ENSG00000236773, STX18, PCGF3-AS1, ADGRV1, AC007384.1, MED12L, AC087612.1, TRIM6,
KARS1, CCDC68, SNORA64, DARS1, RADIL, GDAP1, CDONP1, ENSG00000228430, SLC1A1, NUTM2A-AS1, NOB1, RNFT1-DT, CETN2, GPR137C, COL26A1, ESPNL, TM6SF2, SETDB1, TMEM237, TIMP1, ZNF512, ENSG00000249967, BDNF, SLC6A2, ZNF713,
RFXANK, SLC2A14, GLMP, WASHC5, SLC35E2B, ENSG00000250114, GSTO1, HIGD2A, CEACAM20, RPH3AL, NR3C1, MAPRE3, CCDC51, OR2W1-AS1, LRRC63, TRIM26, ENSG00000257433, PFN4, STAT4-AS1, AL592166.1, MORF4L2, ENSG00000259404, AC010834.3, FANK1, BABAM2,
SOX13, IDH1, ENSG00000279900, ENSG00000230769, SPG21, ERLIN1, GIPC2, ESAM-AS1, TTC29, RGMB-AS1, SYBU, TMOD1, ZSWIM5, LINC02985, CCDC71, MRPS7, ENSG00000261471, GPR180, ENSG00000267239, NKX2-1, LMBR1, SAPCD2P2, MIR4489, PAX6, IRF7,
CDK2, LINC00680, CNPY4, AP005901.2, MCM3AP, QTGAL, PCSK2, CRY2, THBS4, TECR, SLC25A23, NARF, FXYD5, MRPL34, CBLL1, TRIB3, MRPL27, HEXA-AS1, ARHGEF2-AS2, NFATC4, BCAT2, UGGT1, CEP120, ENSG00000261439, RALGPS1,
MIR4314, THADA, DDX11L10, ENSG00000235278, ENSG00000235489, SETD1A, METTL16, ENSG00000275559, ITIH5, ENSG00000275915, DNAI2, DHX29, UROD, CLTA, SNORD58A, TRIM47, ENSG00000213197, ZNF618, ENSG00000272645, SPATS2L, ENSG00000226819, ENSG00000272205, ANGPTL6, MIR9-1, PSMD14,
SCN1B, DPP10-AS1, ELAVL2, GPR137B, ENSG00000259354, DSG2-AS1, RN7SL351P, ZNF608, RNF39, FUNDC2, AP001437.1, RNU6-420P, NEDD4, ZNF746, DHX8, FAM149A, RBCK1, ENSG00000258924, C12orf57, HLX-AS1, EAPP, TRA2A, RNASE4, C11orf96, MCTS2,
LAMA3, CENPL, SLC40A1, BOLA2B, TPRX1, SCAP, PRR3, SNRPF-DT, ENSG00000233871, ENSG00000257155, DSC3, TOMM5, LTAP1, EDNRB, UTP18, ENSG00000276805, B3GAT2, CFAP99, NFE2, ENSG00000236200, ENSG00000213453, RNFT2, TNNT1, PLEKHH3, USHBP1,
ENSG00000228956, HOXC6, LOC115308161, TFAP2A, RHBDF2, SEC23B, C3orf18, MIR635, CD72, RAB3GAP1, CPSF4, UBL7-DT, TMCC1-DT, KYAT3, C4orf33, QRICH1, FAM237A, MTMR1, GRIN2C, AC007922.2, PSD, TF, ENSG00000223657, EIF5AP2, SNHG12,
AL137078.1, INO80E, RPL36, MED8, AP006287.2, NOL3, ARSI, POLR3F, UBALD2, SPRYD7, GUCA2A, AC010654.1, SRSF1, AZU1, HNRNPA3P12, KMT5C, LINC00523, NIPA1, VENTXP1, AL359636.1, LOC400026, TMEM106B, SGO2, AC034213.1, PTOV1,
ENSG00000271180, LINC03146, ENSG00000259707, SQOR, AC015802.4, SPATA33, TJP3, ENSG00000176124, AL359710.1, FAXC, DHX16, AC090358.1, AC078802.1, LINC02130, ENSG00000248050, AKAP9, ENSG00000273908, MED16, ARHGAP19, UBE2U, COPS5P2, AP3B2, NDRG4, SPIB, ENSG00000254496,
AXL, P4HA3, UBOX5-AS1, MIR208B, ENSG00000271949, TSSC4, TBX5-AS1, PNRC1-DT, VPS37D, ENSG00000279611, SYNPR, LOC124904048, CDC50A, SDE2, CYTL1, NKX1-2, PPP1R14A, ENSG00000274798, PPP2R5CP, ZNF626, TRPC3, HOXB2, ANKRD20A5P, RPE, ENSG00000228525,
GPC4, FBXL19, AC104187.1, UBE3D, CPQ, TTC8, SNRPD3, ATG16L1, IKBKG, TEX26-AS1, CTRB2, CYB5D1, LOC442427, ATF6, CCZ1P1, ENSG00000185168, DYSF, ENSG00000223508, CENPB, LMF2, TMX2, CXorf66, ENSG00000248336, ENSG00000249249, ZBTB21,
SFXN4, MTHFD1L, DNAAF8, IFT22, STC1, PRUNE1, ENSG00000164053, PON1, CEP57, KRT8P12, ZSCAN18, BMI1, SNRPA1-DT, LOC101929305, BEND6, RPS10, IGF2BP1, NR1H3, ENSG00000214111, ANXA5, MEIS2, SLC24A4, MCM8-AS1, WDR55, RNU5D-1,
PCYOX1L, PLAA, NAB1P1, MCU, ENSG00000213247, ENSG00000235665, UBL3, ENSG00000214559, ENSG00000250061, WNT5B, ANKHD1-DT, VBP1, POMGNT1, DLGAP3, ENSG00000233246, ST3GAL3, DHCR24, ENSG00000255166, S100A1, DRC11, PTP4A3, ENSG00000230098, FBXL22, TMEM175, CARD10
